# SFT2D3

Organism: Homo sapiens
Source: miEAA, miRTarBase mature

microRNAs (31):
hsa-let-7a-3p, hsa-let-7b-3p, hsa-let-7f-1-3p, hsa-miR-124-3p, hsa-miR-1284, hsa-miR-137-3p, hsa-miR-2053, hsa-miR-223-5p, hsa-miR-300, hsa-miR-330-3p, hsa-miR-3674, hsa-miR-3714, hsa-miR-381-3p, hsa-miR-384, hsa-miR-3910, hsa-miR-3915, hsa-miR-3928-3p, hsa-miR-424-3p, hsa-miR-4280, hsa-miR-4666a-3p, hsa-miR-4690-5p, hsa-miR-506-3p, hsa-miR-5089-3p, hsa-miR-520d-5p, hsa-miR-524-5p,
hsa-miR-5571-3p, hsa-miR-593-5p, hsa-miR-767-5p, hsa-miR-7975, hsa-miR-888-3p, hsa-miR-98-3p
